Organism: Homo sapiens
Source: Harmonizome dataset Reactome Pathways 2024
Set type: pathway
Association: protein-pathway associations from curated pathways
Measurement: association by literature curation

Genes (221):
AADAC, ABHD10, ABHD14B, ACSM1, ACSM2A, ACSM2B, ACSM4, ACSM5, ACSS1, ACSS2, ACY1, ACY3, ADH1A, ADH1B, ADH1C, ADH4, ADH5, ADH6, ADH7, AHCY, AHR, AHRR, AIP, AKR1A1, AKR7A2,
AKR7A3, AKR7L, ALDH1A1, ALDH1B1, ALDH2, ALDH3A1, AOC1, AOC2, AOC3, ARNT, ARNT2, AS3MT, BPHL, BPNT1, BPNT2, CBR3, CES1, CES2, CES3, CHAC1, CHAC2, CMBL, CNDP2, COMT, CYB5B,
CYB5R3, CYP11A1, CYP11B1, CYP11B2, CYP19A1, CYP1A1, CYP1A2, CYP1B1, CYP21A2, CYP24A1, CYP26A1, CYP26B1, CYP26C1, CYP27A1, CYP27B1, CYP2A13, CYP2A6, CYP2A7, CYP2B6, CYP2C18, CYP2C19, CYP2C8, CYP2C9, CYP2D6, CYP2E1,
CYP2F1, CYP2J2, CYP2R1, CYP2S1, CYP2U1, CYP2W1, CYP39A1, CYP3A4, CYP3A43, CYP3A5, CYP3A7, CYP46A1, CYP4A11, CYP4A22, CYP4B1, CYP4F11, CYP4F12, CYP4F2, CYP4F22, CYP4F3, CYP4F8, CYP4V2, CYP51A1, CYP7A1, CYP7B1,
CYP8B1, DPEP1, DPEP2, EPHX1, ESD, FDX1, FDX2, FDXR, FMO1, FMO2, FMO3, GCLC, GCLM, GGCT, GGT1, GGT5, GGT6, GGT7, GLYAT, GLYATL1, GLYATL2, GLYATL3, GSS, GSTA1, GSTA2,
GSTA3, GSTA4, GSTA5, GSTK1, GSTM1, GSTM2, GSTM3, GSTM4, GSTM5, GSTO1, GSTO2, GSTP1, GSTT1, GSTT2, GSTT2B, GSTZ1, HEMK2, HPGDS, HSP90AB1, MAOA, MAOB, MAT1A, MAT2A, MAT2B, MGST1,
MGST2, MGST3, MTARC1, MTARC2, MTR, MTRR, NAT1, NAT2, NCOA1, NCOA2, NNMT, NQO2, NR1H4, OPLAH, PAOX, PAPSS1, PAPSS2, PODXL2, POMC, POR, PTGES3, PTGIS, PTGS1, RXRA, SLC26A1,
SLC26A2, SLC35B2, SLC35B3, SLC35D1, SLC35D2, SMOX, SULT1A1, SULT1A2, SULT1A3, SULT1A4, SULT1B1, SULT1C2, SULT1C4, SULT1E1, SULT2A1, SULT2B1, SULT4A1, SULT6B1, TBXAS1, TPMT, TPST1, TPST2, TRMT112, UGDH, UGP2,
UGT1A1, UGT1A10, UGT1A3, UGT1A4, UGT1A5, UGT1A6, UGT1A7, UGT1A8, UGT1A9, UGT2A1, UGT2A3, UGT2B10, UGT2B11, UGT2B15, UGT2B17, UGT2B28, UGT2B4, UGT2B7, UGT3A1, UGT3A2, UXS1

Gene set: Biological oxidations
Link: https://reactome.org/PathwayBrowser/#/R-HSA-211859
